Gene set: 18366759-Table4
Species: Homo sapiens
Database: Harmonizome dataset GeneSigDB Published Gene Signatures
Study: PMID:18366759
Link: http://genesigdb.org/genesigdb/signaturedetail.jsp?signatureId=18366759-Table4
Set type: PubMedID
Association: gene-PubMedID associations by PubMedID of publication reporting gene signature
Measurement: association by data aggregation

Genes (16):
- AKT2 (AKT serine/threonine kinase 2)
- BAK1 (BCL2 antagonist/killer 1)
- BAX (BCL2 associated X, apoptosis regulator)
- BIRC2 (baculoviral IAP repeat containing 2)
- BIRC3 (baculoviral IAP repeat containing 3)
- CDKN1A (cyclin dependent kinase inhibitor 1A)
- CLK1 (CDC like kinase 1)
- E2F5 (E2F transcription factor 5)
- GPX1 (glutathione peroxidase 1)
- IGFBP2 (insulin like growth factor binding protein 2)
- JUN (Jun proto-oncogene, AP-1 transcription factor subunit)
- MAP2K1 (mitogen-activated protein kinase kinase 1)
- MCL1 (MCL1 apoptosis regulator, BCL2 family member)
- MDM2 (MDM2 proto-oncogene)
- PCNA (proliferating cell nuclear antigen)
- TANK (TRAF family member associated NFKB activator)
